# L-asparagine transmembrane transporter activity

Organism: Candida dubliniensis CD36
Source: Gene Ontology annotations
Aspect: molecular function
Evidence codes: IEA electronic annotation

Enables the transfer of L-asparagine from one side of a membrane to the other. L-asparagine is the L-enantiomer of alpha-aminosuccinamic acid.

Genes annotated directly (1):
- CD36_43440 (uncharacterized protein): enables, IEA

Identifier: GO:0015182
Parent terms: is a neutral L-amino acid transmembrane transporter activity; is a L-amino acid transmembrane transporter activity
